Organism: Mus musculus
Source: Mouse Genome Informatics, Mammalian Phenotype annotations of single-gene genotypes

Genes whose perturbation gives this phenotype (6):
- Dll3 (delta like canonical Notch ligand 3): Dll3<pu-J>/Dll3<pu-J>
- Gy (gyro deletion region): Gy/Y PMID:3460077
- Npr2 (natriuretic peptide receptor 2): Npr2<cn-2J>/Npr2<cn-2J>
- Pitx2 (paired-like homeodomain transcription factor 2): Pitx2<tm1Kki>/Pitx2<tm1Kki> PMID:10572050
- Pthlh (parathyroid hormone-like peptide): Pthlh<tm1Hmk>/Pthlh<tm1Hmk> PMID:8314082
- Tfap2a (transcription factor AP-2, alpha): Tfap2a<tm1Jae>/Tfap2a<tm1Jae> PMID:8622765

Phenotype: splayed ribs
any deviation from the normal curvature of the ribs such that the ribs are turned outward
Identifier: MP:0004673
Parent terms: is a abnormal rib morphology
